decreased osteoblast cell number
Mus musculus, Mouse Genome Informatics, Mammalian Phenotype annotations of single-gene genotypes

reduction in the number of skeletogenic cells that secrete osteoid, are capable of producing mineralized (hydroxyapatite) matrix, are located adjacent to or within osteoid tissue, and arise from the transformation of a preosteoblast cell

Identifier: MP:0004989
Synonyms: decreased osteoblast formation; reduced osteoblast cell number; reduced osteoblast formation
Parent terms: is a abnormal osteoblast cell number
Child terms with annotated genes: decreased cementoblast number (1)

Genes whose perturbation gives this phenotype (43):
- Adipoq (adiponectin, C1Q and collagen domain containing): Adipoq<tm1Ish>/Adipoq<tm1Ish> PMID:23684624
- Runx3 (runt related transcription factor 3): Runx3<tm1Yg>/Runx3<tm1Yg> PMID:25605327
- Atp6v1h (ATPase, H+ transporting, lysosomal V1 subunit H): Atp6v1h<em1Xhd>/Atp6v1h<+> PMID:27924156
- Akr1a1 (aldo-keto reductase family 1, member A1): Akr1a1<Gt(OST222400)Lex>/Akr1a1<Gt(OST222400)Lex> PMID:20410296
- Bmncr (bone marrow associated noncoding RNA): Bmncr<tm1.1Xhl>/Bmncr<tm1.1Xhl> PMID:30352426
- Tnni2 (troponin I, skeletal, fast 2): Tnni2<tm1Sgao>/Tnni2<+> PMID:25340332
- Cthrc1 (collagen triple helix repeat containing 1): Cthrc1<tm1Haak>/Cthrc1<tm1Haak> PMID:18779865
- Wdr4 (WD repeat domain 4): Wdr4<em1Bcgen>/Wdr4<em1Bcgen> PMID:39255038
- Pth (parathyroid hormone): Pth<tm1Dgo>/Pth<tm1Dgo> PMID:11994406
- Igf2 (insulin-like growth factor 2): Igf2<tm1Snha>/Igf2<+> PMID:21148188
- Kl (klotho): Kl<kl>/Kl<kl> PMID:10430604
- Slc30a5 (solute carrier family 30 (zinc transporter), member 5): Slc30a5<tm1Ynak>/Slc30a5<tm1Ynak> PMID:12095919
- Il6st (interleukin 6 signal transducer): Il6st<tm1Kish>/Il6st<tm1Kish> PMID:14617570
- Esr1 (estrogen receptor 1 (alpha)): Esr1<tm1Ksk>/Esr1<tm1Ksk> PMID:15283680
- Ihh (Indian hedgehog): Ihh<tm1Amc>/Ihh<tm1Amc> PMID:10465785
- Dpp3 (dipeptidylpeptidase 3): Dpp3<tm1d(EUCOMM)Hmgu>/Dpp3<tm1d(EUCOMM)Hmgu> PMID:31295380
- Fgfr3 (fibroblast growth factor receptor 3): Fgfr3<tm1.1(FGFR3*)Ytc>/Fgfr3<tm1.1(FGFR3*)Ytc> PMID:28230213; Fgfr3<tm1.1(FGFR3*)Ytc>/Fgfr3<+> PMID:28230213
- Rassf2 (Ras association (RalGDS/AF-6) domain family member 2): Rassf2<tm1Dlim>/Rassf2<tm1Dlim> PMID:22227519
- Snx10 (sorting nexin 10): Snx10<em1Ael>/Snx10<em1Ael> PMID:32278070; Snx10<em2Ael>/Snx10<em2Ael> PMID:32278070
- Npy4r (neuropeptide Y receptor Y4): Npy4r<tm1.1Hhz>/Npy4r<tm1.1Hhz> PMID:12861009
- Lrp5 (low density lipoprotein receptor-related protein 5): Lrp5<tm1Grw>/Lrp5<tm1Grw> PMID:16293698; Lrp5<tm1Kry>/Lrp5<tm1Kry> PMID:11956231
- Mia3 (MIA SH3 domain ER export factor 3): Mia3<tm1Lex>/Mia3<tm1Lex> PMID:21606205
- Irs1 (insulin receptor substrate 1): Irs1<tm1Tka>/Irs1<tm1Tka> PMID:10749573
- Tgfb1 (transforming growth factor, beta 1): Tgfb1<tm1(Tgfb3)Kul>/Tgfb1<tm1(Tgfb3)Kul> PMID:24056369
- Ibsp (integrin binding sialoprotein): Ibsp<tm1Jeau>/Ibsp<tm1Jeau> PMID:18458111
- Bgn (biglycan): Bgn<tm1Mfy>/Y PMID:9731537
- Plekhm1 (pleckstrin homology and RUN domain containing M1): Plekhm1<tm1.2Hzhao>/Plekhm1<tm1.2Hzhao> PMID:27777970
- Siglec15 (sialic acid binding Ig-like lectin 15): Siglec15<tm1Yohi>/Siglec15<tm1Yohi> PMID:23238125
- Scube2 (signal peptide, CUB domain, EGF-like 2): Scube2<tm1.1Rbya>/Scube2<tm1.1Rbya> PMID:25639508
- Itgb1bp1 (integrin beta 1 binding protein 1): Itgb1bp1<tm1Ref>/Itgb1bp1<tm1Ref> PMID:17567669
- Wwox (WW domain-containing oxidoreductase): Wwox<tm1.1Mald>/Wwox<tm1.1Mald> PMID:19936220
- Sparc (secreted acidic cysteine rich glycoprotein): Sparc<tm1Hwe>/Sparc<tm1Hwe> PMID:10749571
- Jam2 (junction adhesion molecule 2): Jam2<tm1.2Rha>/Jam2<tm1.2Rha> PMID:21868569
- Mmp2 (matrix metallopeptidase 2): Mmp2<tm1Ito>/Mmp2<tm1Ito> PMID:17400654
- Ifngr1 (interferon gamma receptor 1): Ifngr1<tm1Agt>/Ifngr1<tm1Agt> PMID:21308779
- Pthlh (parathyroid hormone-like peptide): Pthlh<tm1Hmk>/Pthlh<+> PMID:16138191; Pthlh<tm2Ack>/Pthlh<tm2Ack> PMID:19091948
- Fos (Fos proto-oncogene, AP-1 transcription factor subunit): Fos<tm5.1Wag>/Fos<tm5.1Wag> PMID:21119595
- Fblim1 (filamin binding LIM protein 1): Fblim1<tm1.1Chen>/Fblim1<tm1.1Chen> PMID:22556421
- Gnptab (N-acetylglucosamine-1-phosphate transferase, alpha and beta subunits): Gnptab<tm1Kkol>/Gnptab<tm1Kkol> PMID:24127423
- Fgfr2 (fibroblast growth factor receptor 2): Fgfr2<m1Sgg>/Fgfr2<m1Sgg> PMID:20503384; Fgfr2<m1Sgg>/Fgfr2<+> PMID:20503384
- Fzd9 (frizzled class receptor 9): Fzd9<tm1Uta>/Fzd9<tm1Uta> PMID:21402791; Fzd9<tm1Uta>/Fzd9<+> PMID:21402791
- Runx2 (runt related transcription factor 2): Runx2<tm1Mjo>/Runx2<tm1Mjo> PMID:9182764
- Idh2 (isocitrate dehydrogenase 2 (NADP+), mitochondrial): Idh2<tm1Jwpk>/Idh2<tm1Jwpk> PMID:29527922

Further genes annotated to more specific terms (1):
Dmp1
